# SMAD protein complex

Organism: Danio rerio
Source: Gene Ontology annotations
Aspect: cellular component
Evidence codes: IPI physical interaction

A protein complex that consists of only SMAD proteins; may be homomeric or heteromeric. Heteromeric complexes act as transcription factors while homomeric complexes exist but are transcriptionally inactive. Hetero- versus homotrimerization is largely enthalpy driven.

Genes annotated directly (2):
- max (myc associated factor X): part of, IPI with mgaa, smad4a PMID:24525188
- smad4a (SMAD family member 4a): part of, IPI with mgaa, max PMID:24525188

Further genes annotated to more specific terms (6):
smad1, smad10a, smad2, smad5, smad6a, smad9

Identifier: GO:0071141
Synonyms: SMAD complex
Parent terms: is a protein-containing complex
Child terms with annotated genes: heteromeric SMAD protein complex (7)
